negative regulation of translation in response to endoplasmic reticulum stress
Rattus norvegicus, Gene Ontology annotations

Any process that stops, prevents, or reduces the frequency, rate or extent of translation as a result of endoplasmic reticulum stress.

Identifier: GO:1902010
Synonyms: down regulation of protein biosynthetic process involved in ER stress response; down regulation of protein biosynthetic process involved in response to endoplasmic reticulum stress; down regulation of protein biosynthetic process involved in response to ER stress; down-regulation of protein biosynthetic process involved in ER stress response; down-regulation of protein biosynthetic process involved in response to endoplasmic reticulum stress; down-regulation of protein biosynthetic process involved in response to ER stress
Parent terms: is a negative regulation of translation in response to stress; is a regulation of translation in response to endoplasmic reticulum stress
Aspect: biological process
Evidence codes: IEA electronic annotation; ISO sequence orthology

Genes annotated directly (4):
- Eif2ak3 (eukaryotic translation initiation factor 2 alpha kinase 3): involved in, ISO
- Sesn2 (sestrin 2): involved in, IEA; ISO
- Dnajc3 (DnaJ heat shock protein family (Hsp40) member C3): involved in, ISO
- Map3k20 (mitogen-activated protein kinase kinase kinase 20): involved in, ISO
